tetraspanin-enriched microdomain
Canis lupus familiaris, Gene Ontology annotations

A pre-organized unit composed either of adhesion molecules (mainly integrins and members of the Ig superfamily), signaling receptors and/or enzyme-enriched plasma membrane domains that compartmentalizes cellular processes. Tetraspanin-enriched microdomains might be specially suited for the regulation of avidity of adhesion receptors and the compartmentalization of enzymatic activities.

Identifier: GO:0097197
Synonyms: membrane tetraspanin-enriched microdomain; TEM
Parent terms: is a cellular anatomical structure; part of plasma membrane
Aspect: cellular component
Evidence codes: IEA electronic annotation; ISS sequence or structural similarity

Genes annotated directly (1):
- PDPN (podoplanin): located in, ISS

Genes annotated directly: located in, IEA (5):
ADAM10, GP6, SAMHD1, SCIMP, TSPAN33
